Gene list: 231403
Species: Homo sapiens
Database: Enrichr library PPI Hub Proteins
Set type: proteins that physically interact with the named protein or belong to its complex
Resource: http://amp.pharm.mssm.edu/X2K

Genes (288):
1585552 1683414 37907708 41222070 51467067 52000838 52694658 AARS1 AASDHPPT ACAT1 ACTR1A ACTR2 ADSS2 AFP AHCY AHSA1 AIFM1 AIMP1 AKR1B1 AKR7A2 ALDH9A1 ANXA2 APEH APEX1 ARF6
ARL1 ARPC2 ATP5MG ATP6V1A BANF1 BCAP31 BTF3 CALM3 CAPRIN1 CAPZA1 CBR1 CD81 CDKN2A CKMT1 CLIC1 CLPP COPG1 COPS3 CPSF6 CRK CS CSTB CTPS1 CYB5B CYCS
DAD1 DCTPP1 DDOST DDT DDX21 DDX3X DHX9 DIABLO DLAT DLD DNAJA1 DRG1 DUSP3 DYNLL1 DYNLRB1 ECHS1 EEF1B2 EEF1D EIF2S3 EIF3D EIF3F EIF3H EIF3I ERP29 ESD
EXOSC4 EZR FHL1 FKBP3 FSCN1 FUS GANAB GARS1 GDI1 GFPT1 GLRX3 GLRX5 GLUL GMPS GOT1 GOT2 GRPEL1 GSPT1 HADHA HBA2 HINT1 HNRNPM HPRT1 HSPA4L HSPE1
IARS1 IARS2 IGF2BP1 IMPDH2 KCTD12 KPNA3 LAGE3 LMNB1 LOC203547 LOC283464 LRPPRC LRRC40 LRRC59 LTA4H MAP2K1 MAPK1 MAPRE1 MARS1 MASP2 MCM3 MCM6 MCM7 MCTS1 MIF MRPL40
MSN MT-CO2 MTHFD1 MTPN MYL6 NAA15 NACA4P NAP1L1 NASP NDUFS1 NPEPPS NPM1 NR1H2 NUDC NUDT5 NUP155 NUP43 NUTF2 OAT OGFOD1 PA2G4 PABPC1 PAICS PCBP1 PCMT1
PCNA PDCD5 PDCD6IP PDIA4 PEBP1 PFAS PFKL PFKP PFN2 PGD PGM2 PGRMC1 PLS3 PMPCB PNP PPIB PPP2CB PREP PSMA1 PSMA6 PSMA7 PSMB1 PSMB3 PSMB4 PSMB6
PSMC1 PSMC6 PSMD1 PSMD13 PSMD2 PSMD3 PSMD4 PSMD6 PSME3 PYGL RAB14 RAB1B RAB21 RAB2A RAB5C RAB6A RAB7A RANBP1 RANGAP1 RARS1 RBBP4 RBBP7 RCC1 RCC2 RDX
RHOA RPA3 RPL23A RPL24 RPL29 RPL3 RPL32 RPL37A RPL38 RPN1 RPS14 RPS21 RPS9 RRM1 RTCA RUVBL1 RUVBL2 S100A11 SAR1A SBDS SDHA SEC11A SEC13 SEC23A SEC63
SEPTIN2 SET SFXN1 SGTA SHMT2 SIP SLC1A5 SLC25A1 SLIRP SMC2 SMC3 SND1 SNRPA1 SNRPB2 SNX3 SOD2 SPG11 SRP14 SRP68 SRP72 SSR1 STMN1 STRAP SUCLG1 SUPT16H
SYNCRIP TAGLN2 TARDBP TARS1 TBCA TBCE TEBP TFRC TIMM13 TKT TMED2 TMEM97 TOMM40 TPM3 TPP2 TPT1 TRAP1 TRIM28 TRIP11 TRMT112 TSN TTLL12 TUFM TXN TXNDC17
UBA2 UBE2D3 UBE2K UQCRC2 USP14 VAPA VARS2 VCP VDAC1 VDAC3 VPS35 WDR48 ZNRD2
